Signature: Leukemia_Larsson06_54genes
Species: Homo sapiens
Database: GeneSigDB
Description: Table 3.  Up-regulated transcripts in monocyte-derived dendritic cells (MoDCs) and MUTZ-3 dendritic cells (MUTZ-3-DCs) in response to inflammatory stimulation. The fold change in expression level compared with the unstimulated control sample is shown and the transcripts are grouped according to their function based on information from the Gene OntologyTM (GO) Consortium (http://geneontology.org/). ICAM  intercellular adhesion molecule; IL  interleukin; TNF  tumour necrosis factor; HLA  human leucocyte antigen; MIP  macrophage inflammatory protein
Tissue: Leukemia
Study organism: Human
Platform: affy_U133A
Source paper: PMID 16423051, Table31

Genes (54):
AKAP12, ALCAM, BMAL2, CCL17, CCL22, CCL3, CCL4, CCL5, CCR7, CD207, CD40, CD58, CD70, CD80, CD83, CLDN1, COL6A1, COLEC12, CXCL1, CXCL2, CXCL8, CXCR4, HLA-C, HLA-F, HLA-G,
ICAM1, IL10RA, IL12B, IL18R1, IL1A, IL1B, IL1R1, IL1RN, IL21R, IL23A, IL6, IL7R, INHBA, LY75, MMP1, MMP10, MMP9, NFKB1, PPFIBP1, PTGER4, PTGS2, REL, RELB, RHOF, TMEM184B,
TNFAIP6, TNFRSF4, TNFRSF9, VEGFA
